locomotion involved in locomotory behavior
Mus musculus, Gene Ontology annotations

Self-propelled movement of a cell or organism from one location to another in a behavioral context; the aspect of locomotory behavior having to do with movement.

Identifier: GO:0031987
Synonyms: locomotion during locomotory behaviour
Parent terms: is a locomotion; part of locomotory behavior
Aspect: biological process
Evidence codes: IEA electronic annotation; IGI genetic interaction; IMP mutant phenotype; ISO sequence orthology

Genes annotated directly (10):
- Gpr37 (G protein-coupled receptor 37): acts upstream of or within, IMP PMID:15218106
- Rcan2 (regulator of calcineurin 2): acts upstream of or within, IGI with Rcan1 (occurs in brain) PMID:16648267
- Cln6 (ceroid-lipofuscinosis, neuronal 6): acts upstream of or within, IMP PMID:9600738
- Ppp3cb (protein phosphatase 3, catalytic subunit, beta isoform): acts upstream of or within, IMP PMID:16648267
- Rcan1 (regulator of calcineurin 1): acts upstream of or within, IGI with Rcan2 (occurs in brain) PMID:16648267
- Pnoc (prepronociceptin): involved in, ISO; IEA
- Adgrl3 (adhesion G protein-coupled receptor L3): involved in, IMP PMID:22575564
- Slc25a46 (solute carrier family 25, member 46): acts upstream of or within, IMP PMID:28934388
- Myo5a (myosin VA): acts upstream of or within, IMP PMID:10536275; IMP PMID:10749990
- Fzd4 (frizzled class receptor 4): acts upstream of or within, IMP PMID:11425903
